Organism: Xenopus tropicalis
Source: Alliance of Genome Resources disease annotations
Evidence codes: IEA electronic annotation

Associated genes (11):
- opa1 (optic atrophy 1 (autosomal dominant)): implicated via orthology, IEA based on MGM1 (Sce)
- vars1 (valyl-tRNA synthetase 1): implicated via orthology, IEA based on VAS1 (Sce)
- tymp (thymidine phosphorylase): implicated via orthology, IEA based on TYMP (Hsa)
- cox6a1 (cytochrome c oxidase subunit 6A1): implicated via orthology, IEA based on levy (Dme)
- cox6b1 (cytochrome c oxidase subunit VIb polypeptide 1 (ubiquitous)): implicated via orthology, IEA based on COX12 (Sce)
- vars2: implicated via orthology, IEA based on VAS1 (Sce)
- cox6a2 (cytochrome c oxidase subunit VIa polypeptide 2): implicated via orthology, IEA based on levy (Dme)
- sdhb (succinate dehydrogenase complex subunit B, iron sulfur (Ip)): implicated via orthology, IEA based on SDH2 (Sce)
- cox11 (cytochrome c oxidase copper chaperone COX11): implicated via orthology, IEA based on COX11 (Sce)
- atp7a (ATPase copper transporting alpha): implicated via orthology, IEA based on Atp7a (Mmu)
- polg (polymerase (DNA) gamma, catalytic subunit): implicated via orthology, IEA based on POLG (Hsa)

Further genes annotated to more specific terms (13):
- aifm1 (apoptosis inducing factor, mitochondria associated 1)
- aqp4 (aquaporin 4)
- coa5 (cytochrome c oxidase assembly factor 5)
- coa6 (cytochrome c oxidase assembly factor 6)
- cox15 (cytochrome c oxidase assembly homolog COX15)
- fbxl4 (F-box and leucine-rich repeat protein 4)
- LOC100487834 (aquaporin-4)
- mrm2
- rrm2b (ribonucleotide reductase M2 B (TP53 inducible))
- sco2 (synthesis of cytochrome C oxidase 2)
- sucla2 (succinate-CoA ligase, ADP-forming, beta subunit)
- tmem70 (transmembrane protein 70)
- trmu

Disease: mitochondrial encephalomyopathy
A heterogenous group of disorders characterized by alterations of mitochondrial metabolism that result in muscle and nervous system dysfunction. These are often multisystemic and vary considerably in age at onset (usually in the first or second decade of life), distribution of affected muscles, severity, and course. (From Adams et al., Principles of Neurology, 6th ed, pp984-5)
Identifier: DOID:890
Synonyms: mitochondrial encephalomyopathies
Parent terms: is a mitochondrial myopathy; is a Metabolic Brain Diseases
Child terms with annotated genes: COX deficiency, infantile mitochondrial myopathy (4); mitochondrial complex V (ATP synthase) deficiency nuclear type 2 (1); Alpers-Huttenlocher syndrome (3); mitochondrial DNA depletion syndrome 5 (1); mitochondrial DNA depletion syndrome 8A (1); mitochondrial DNA depletion syndrome 13 (1); mitochondrial DNA depletion syndrome 14 (1); combined oxidative phosphorylation deficiency 6 (1); MERRF Syndrome (1); MELAS syndrome (1)
